dendrite membrane
Mus musculus, miEAA, miRPathDB GO Cellular component mature

microRNAs (5):
mmu-miR-126a-5p mmu-miR-27a-5p mmu-miR-434-3p mmu-miR-5119 mmu-miR-675-3p
